Gene set: CAPAN-1
Species: Homo sapiens
Database: Harmonizome dataset COSMIC Cell Line Gene Mutation Profiles
Set type: cell line
Association: gene-cell line associations by mutation of gene in cell line
Measurement: gene mutation by data aggregation

Genes (405):
PTP4A3, GNB1L, DNAI1, PTPDC1, FRY, GSAP, RSPH9, LBP, ARHGEF15, RAB1A, DLG2, TPD52L2, SMAD5, NAA15, OR4K17, NIN, LRP4, DMP1, HYOU1, AGTPBP1, DDX43, COL4A4, KMT2E, INPPL1, CLDN1,
ACSF3, LILRA3, GGNBP2, PRDM9, BUD13, SFXN2, MYO18B, GLMN, TPTE2, MTUS2, PSKH1, HIPK3, MAN1C1, BRS3, GTF3C2, POLR3B, SPATA31D4, ITPKC, RBFOX1, CDK15, GPR4, NME1-NME2, KCNT2, NALF2, SHANK1,
ADAMTS13, TGM3, DNAH8, OLR1, LAMA2, GPC5, WDFY4, PLEC, SCAMP5, STIL, NSMF, DDO, CCT2, OPTN, ALMS1, TRIM29, ZNF587, CRTAC1, CNTN4, SLC71A2, LIG3, SMAD4, PLEKHA8, GNA14, IFT70B,
COPB2, TCP11, ZNF576, MSH5, SPTBN5, MAP2K4, ATAD3C, TP53INP1, TP53, HSD17B3, DEPDC1B, TLR7, GRHL2, CDH9, PXN, SHMT2, ANKRD17, IL5, MUC2, SIDT1, FBXO22, AMER3, PPP2R3A, SERPINA10, MX1,
ADD3, UBAC1, SHE, FBXO25, KRT31, PCDHGB6, PLXNA4, UBA6, PLK4, MYO1B, RASGRP3, KRT33B, FLNC, ASIC5, PCNX1, KLHL4, FAM184A, GRIA3, TRIO, CDH23, STXBP3, MSANTD3, NANOG, LMAN1L, CRTC1,
USP35, OR52K2, EPHB3, ERICH6, RABGAP1L, CCDC50, IL36RN, UNC13C, ITPRID1, AAAS, HCN2, LRRC7, ARHGEF12, DCC, HAUS1, INPP5J, NIPBL, RAD54L, KCNT1, DBF4B, OR8K5, COL27A1, PKD1L3, BNC1, ALX4,
IKZF1, HDC, CSTA, KRT28, VANGL2, THSD7A, KIR3DL3, SIGLEC1, AGAP3, LIMS1, RUSC1, EFCAB5, MLLT10, CYP3A43, SH3RF3, FANCG, XCR1, ANP32B, LAMB3, ZNF536, TCHP, GULP1, LIMCH1, USH2A, FLG,
NECAB2, ATOH8, NADK2, PAX9, NLGN1, PCYT2, VPS26A, CLSPN, ATM, TRAPPC2L, ASXL2, KIF17, TADA2B, ABI3, UBR3, PLAC8L1, BRF2, MUC6, ZFYVE28, LLGL2, PHC1, WBP11, PSME3, PLCL1, RALGAPA1,
MERTK, CNOT1, HAUS8, MAP2K3, OSBPL3, DLGAP4, IL7R, GPT, ADAM21, YME1L1, STK10, CCDC158, PCM1, DES, DARS2, OR7G1, DDX60, TRPM6, SLC30A8, KIAA1671, MYH7, DNAH1, PRX, IFNLR1, AKAP8,
CAMSAP1, EPHB2, FZD10, ADAMTS2, SEC62, SREBF2, DOCK2, TMEM132D, KRT12, ZNF716, OR8B12, SERPINH1, HINFP, LRWD1, LTN1, MBD4, PRRC2A, GON4L, POLRMT, SPTBN2, P4HB, PSMD8, STXBP2, PROM2, NME1,
SEPTIN14, ANKRD29, FOLH1B, GOLM1, AP2A1, MIS18BP1, KAT2A, DHCR24, ADGRB2, SPATA31D1, SERPING1, CDAN1, ITGA11, ADCY10, RDH11, GPRC6A, GATAD2A, MYCBP2, PIK3CG, NEO1, CYP4F22, HTR2A, PDE1A, ZC3H4, AHCTF1,
DNAH14, THEMIS, ZNF84, FBXW2, ATP8A1, CERS3, NDN, ZC3H12A, REXO1, MST1R, WBP1L, AHR, LRRC56, PPP1R14B, NLRP13, ZNF135, TP53BP1, YWHAE, DNAJC22, ANKRD44, HHIP, TEX13B, KIR2DL1, PJA2, B3GALNT2,
CCDC39, PIEZO2, BRCA2, BRD3, COL6A2, WSCD1, PGM3, ARMC7, POLR2J, ZNF574, NOM1, MAP3K15, FAM149A, CFAP46, SERPINF1, SRPK1, SMAP2, TTN, SLC22A17, DUSP11, MELTF, GOLGA2, REXO4, FANCC, PRMT3,
DNAH5, DPP4, USPL1, EPHA6, ZNF335, KRTAP9-2, LCA5L, HOMER2, ZNF646, NBEAL2, PI4KA, KCNA6, FBXO31, SCN10A, CDK13, SPANXC, MOB2, ADHFE1, ZNF676, HSPA5, LRP2, SYNDIG1L, ZFPM2, RAPH1, AQP12B,
SNX13, KIFC2, ZNF48, NCCRP1, TRPA1, CFTR, SLC6A6, SGTB, ABCA5, TAS1R2, DLK2, TTC16, MYOZ1, ABCA8, SAGE1, OR5P2, BCOR, CCDC116, DCLK2, SORT1, FSCB, LIN37, GLT6D1, DPM2, HNRNPU,
HECTD1, FRYL, ZNF845, NCOR1, CHODL, NEBL, FBN1, CD109, ZNF783, RTP2, BAZ1B, ACCSL, AGRP, SLC35E4, KRTAP10-2, SLC9A3, DHRS4, OR5D14, MRPL10, FBL, UPK1B, CPA5, CPS1, EVPL, RASGRF1,
KRAS, ABHD15, FRG1BP, GRM1, TRAF6
